# TG(20:1(11Z)/20:4(8Z,11Z,14Z,17Z)/20:4(5Z,8Z,11Z,14Z))

Organism: Homo sapiens
Source: Harmonizome dataset HMDB Metabolites of Enzymes
Set type: metabolite
Association: protein-metabolite associations by manual literature curation
Measurement: association by literature curation

Genes (34):
- CEL (carboxyl ester lipase)
- APOC3 (apolipoprotein C3)
- PNLIPRP1 (pancreatic lipase related protein 1)
- MTTP (microsomal triglyceride transfer protein)
- PNPLA3 (patatin like domain 3, 1-acylglycerol-3-phosphate O-acyltransferase)
- PNLIPRP2 (pancreatic lipase related protein 2 (gene/pseudogene))
- LIPF (lipase F, gastric type)
- LIPE (lipase E, hormone sensitive type)
- APOB (apolipoprotein B)
- DGAT2 (diacylglycerol O-acyltransferase 2)
- CETP (cholesteryl ester transfer protein)
- CES1 (carboxylesterase 1)
- MGLL (monoglyceride lipase)
- LIPC (lipase C, hepatic type)
- CPT1B (carnitine palmitoyltransferase 1B)
- DGAT1 (diacylglycerol O-acyltransferase 1)
- SLC27A1 (solute carrier family 27 member 1)
- MOGAT1 (monoacylglycerol O-acyltransferase 1)
- CPT2 (carnitine palmitoyltransferase 2)
- APOE (apolipoprotein E)
- APOA5 (apolipoprotein A5)
- PNPLA4 (patatin like domain 4, phospholipase and triacylglycerol lipase)
- P4HB (prolyl 4-hydroxylase subunit beta)
- MOGAT3 (monoacylglycerol O-acyltransferase 3)
- MOGAT2 (monoacylglycerol O-acyltransferase 2)
- LPL (lipoprotein lipase)
- PLB1 (phospholipase B1)
- CD36 (CD36 molecule (CD36 blood group))
- LIPG (lipase G, endothelial type)
- LIPA (lipase A, lysosomal acid type)
- CPT1A (carnitine palmitoyltransferase 1A)
- PNLIP (pancreatic lipase)
- APOA4 (apolipoprotein A4)
- APOA1 (apolipoprotein A1)

Link: http://www.hmdb.ca/metabolites/HMDB50783
